Phf2 (PHD finger protein 2)
Mus musculus, ChIP-Atlas target genes

Method: ChIP-seq peaks within 1 kb of the transcription start site, averaged over public experiments; at most 1,000 genes are listed

Genes ranked by mean peak score (1000):
Srsf7 Fasn Calm1 Serpine2 Asmt Actb Insig1 Etv5 H3f3b Ubc Ddit4 Arid5a Eef1a1 Egr1 Ier5 Oasl1 Dusp1 Tsc22d1 Prdx1 Lfng Fam53c Znfx1 Jpt1 Taf4 Pcif1
Ss18 Peli1 Usp53 Rps20 Actg1 Fus Atf4 Aplp2 Taf12 Hsp90ab1 Spg11 Phlda1 Mest Hnrnpab Dynll2 Adpgk H3c13 H2bc18 Hjurp A730008H23Rik Raly Plk2 Taf1d Bkgd B2m
Slc9a1 Id3 Fgfr1 Fos Rpl3 Ptma Ipo7 Chrac1 Snx18 Dnaja1 Rgs2 Map2k1 H2bc6 H1f4 Btg2 Zbtb37 Rps27rt Rab13 Ssbp1 Vim Rps6 Tnpo1 Zfp36l1 Tm2d1 Rps19
Glul Dars1 Ccser2 Tuba1b Sack1d Tmcc3 Rplp0 Arl4a Ier5l Vcl Haus1 Atp5f1a Rpl10 H2ax Cabyr Fmnl2 H3c6 Fam181b Calr Mfhas1 Tmco1 Ephb3 H4c11 Vps52 Rps18
Hpcal1 Selenof Hs2st1 Tmem245 Selenot Mat2a Tuba1a Tiparp Dnajc19 Btaf1 Rps5 Pkd1 H3f3a Prag1 Arl6ip1 Ube2s Tubb6 Spry4 Ccdc85b Zfp869 Parva Oxsm Ngly1 Odc1 Ywhaq
Mn1 2410002F23Rik Sft2d3 Obi1 Ncoa3 Exosc6 Dgkd Ckb Chmp5 Bag1 Sptan1 Ints6 Utp14b Cdc42se2 Acsl3 Tmem131l Rpl21 H1f5 Tubb4b Rps12 Rpl12 Lrsam1 Tjp2 Sgpp1 Cd81
Cbx4 Uxs1 Tpst1 Swap70 Nck2 Flywch1 Apbb2 Sp3 Slc22a23 Hmcn1 Atp1a1 Mphosph9 Mcat Magi1 Esyt2 Dennd1a Mtrfr Tomt Prdm10 Mast2 Lamtor1 H2bc21 H2ac21 H2ac20 Gtf2b
Crlf3 Ksr1 Ppp1r2 Urgcp Tango6 Pnn Slc72a1 Uspl1 Skp1 Sh3rf1 Ldha Epm2a Dynll1 Notch2 Mmp15 Abl2 Kmt5b Enc1 Bcar3 Vezt Srsf2 Slc39a10 Rrn3 Mfsd11 Fgd6
Add3 Kctd3 Asap1 Stard7 H1f3 Camsap2 Slc25a3 Mylip Lrrfip1 Hnrnph1 Fth1 Zfp568 Ubr3 Rps24 Chrm3 Pwwp2a Ndufv2 Mt1 Tab2 Mad2l1bp Ldlrad3 Jak1 Acly Thsd7a Tfrc
Slc4a7 Tmem158 Taf13 Ppp2r5d Relt Eef2 Ddx5 Cep95 Ccnd1 Tbl1xr1 H3c3 Eya1 Adamts1 Spc25 Rgl1 Mppe1 Chka Sox9 Rassf3 Ppp3cc Ermp1 Rps8 Nabp1 Ddah1 Tnfrsf12a
Klf7 Fyn Dgcr8 Btg1 Atad2b Anapc1 Trp53i11 Myc Tbc1d8 Ifrd1 Grcc10 Rcn2 Rab5if Fscn1 Cdh4 Rps9 Cnr1 Atg4d Amotl2 Tcf12 Gbx2 Fzd3 Colgalt2 Rpn2 Opn3
Mroh8 G3bp1 Dgat2 Slc30a4 Rpl10a Kitl Ing1 Igsf11 Aldoa Taf6 Slbp Hif1a Cnpy4 Cfl1 Vcpkmt H3c15 H3c14 H2ac19 H2ac18 Zbtb16 Yy1 Tubb2a Styxl1 Seh1l Nsmce3
Mdh2 Hmgcr Farp1 Vps36 Pik3r3 Olig1 Nasp Lpcat4 Csrnp2 Nucleolin Hsp90aa1 Hipk2 Gorasp2 Errfi1 Dmxl1 Rnf187 Polr2a Ndufc2 Kdm5a Lifr Eef2k Pmf1 Pdxp Dpp8 Ddi2
Arl4c Tubb2b Ostc Kiz Calm2 Zfp523 Ube2j1 Phlda3 Chn2 Cemip2 Tigd5 Taf4b Rpl15 Nkiras1 Mettl16 Fnbp1 Eef1d Dnajc1 Zfand5 Stk17b Tamalin Zc3h10 Tusc3 Rpl41 Ptar1
Pithd1 Nin Lbh Coq9 Ciapin1 Arl2bp Znrf1 Plpp1 Nubp1 Gadd45a Uqcc6 Taco1 Rhob Pik3r1 Pank2 Nkain1 Fech Xrcc2 Tanc1 Rab6a Pdlim5 H4c4 Arf6 Raph1 Pofut2
Osgin2 Kbtbd8 Igfbp3 Hspa8 D5Ertd579e Ufl1 Mtcl2 Prkar2b Ipp H1f2 Dhx30 Tmem131 Srsf6 Rps13 Notch1 Rab11fip2 Ndufb8 Fryl Edem1 Zcchc4 Ptpn9 Ddx3x Rack1 Pdss2 Neto2
Nes Il6st Eml1 Cnih1 Ahctf1 Rps2 Rpl27a Rad54l2 Pld1 Ptprj Myo6 Ldlr Hmgxb3 Gemin4 Fjx1 Dyrk1a Dbil5 Snn Slc3a2 Pgam5 Ccnd2 Abtb2 Pfkfb3 Lap3 Gars1
Rpl32 Prmt7 Ppp1r3c Iftap Fam227b Dtwd1 Zfp963 Secisbp2l Ppp2ca Lztr1 Lrrc8c Fastk Crk Tpm1 Son Rpl11 Ror1 Pmpca Maged1 Gart Entr1 Dip2b Adam19 Tmem87b Itga6
Gcsh Ccdc34 2510009E07Rik Zfp213 Tob2 Tnrc6a Tmf1 Srp19 Rgma Mrps35 Hnrnpa2b1 H3c7 Fads2 Ciz1 Cbx3 Agap1 Zwilch Vav3 Uros Sox13 Rpl4 Ptpra Nfkbia Metrn Klf3
Itgav Bcl2 Bccip Yeats4 Mtf2 Cox10 Aatf Zfp809 Ugp2 Snx5 Rps3 Ptpa Ppp1r10 Pfn1 Ndfip1 Mrps18b Mgme1 Gfpt1 Crat Wdr36 Slc25a4 Slc25a25 Rsbn1l Rnf8 Psmd3
Prex1 Phlpp1 Naif1 Morc3 Iqch Fbxl7 Elk4 Dhx9 Cd164 Ankrd17 Aagab Zcchc7 Puf60 Pdia3 Fzd5 Dym Clic4 Catsper2 Cab39 Atad2 Tmem183a Sorbs1 Rpl27 Rgs7bp Ncam1
Maml1 Gsr Fut8 Scand1 Rhbdd1 Mast4 Edem3 Cnbd2 Cdk17 Arhgap26 Zxdc Zbtb18 Sucla2 Rpl22l1 Pak2 Ndufs3 Kctd20 Kbtbd4 Gtf2a2 Gnpat Fam43a Drg1 Bcl2l1 Fsaf1 Txndc11
Srek1 P4hb Mcur1 Gnai2 Cobll1 Chchd2 Cd24a Atp1b1 1810009A15Rik Vash1 Rps26 Rnf34 Rev1 Ppp1r12a Hnrnpc Dock1 Bcl2l13 Abhd10 Xpo6 Tbc1d5 Slc1a3 Mtres1 Mmd Dab2ip Arl8b
Trim39 Sox4 Slc2a1 Slc25a33 Rps27l Ptpro Mob4 Mknk2 Lrrc8d Klhl21 Dusp5 Ccnyl1 Baiap2 Ahcyl1 Adgrg6 Tmppe Tmem209 Tmed8 Susd6 Stk38l Ssmem1 Spart Samd15 Rpl7 Rpl23
Phactr4 Nectin3 Mrpl12 Jmjd7 H3c2 Brd3 Slc26a6 Phf20l1 Kmt2e Etaa1 Cdk5rap1 Ccnf Acot1 Zmat3 Zfp873 Zfp365 Sorbs2 Slc25a46 Slc16a1 Rbm33 Rabl6 Pus7 Prpsap1 Phax Mafb
Lrrc58 Litaf Klhdc2 Kirrel3 Hells Fam110a Dennd6a Cttnbp2 Cplx2 Cep78 Arhgap10 Aldh7a1 Akap13 Abhd16a Zc3h13 Yod1 Ttc14 Rplp2 Ptbp1 Klhl20 Jun Hexim2 Eif2b3 Cyc1 Cap1
Adprh Zscan26 Zfp619 Trim24 Serinc5 Orai1 Mtus1 Lsm14a Htra2 Cdc42ep1 Ano6 Tmeff2 Kcnq5 Eml4 Usp47 Rev3l Ndufa6 Mrps2 Mb21d2 Map4k5 Map4k4 Ints12 Gstcd F2r Dtd2
Dnaaf2 Cables1 Atp5mf Atp13a1 Atl1 Zdhhc3 Tmod3 Tmem165 Timp3 Slc30a5 Sgk1 Rgcc Naa16 Mcl1 Exosc7 Cct8 Antxr2 Ankrd10 Tubb5 Tmsb4x Smad1 Ppp6c Osbpl11 Nae1 Mettl21a
Lmtk2 H4c1 H3c1 Golga1 Galnt7 Casp2 Ca7 Ascl1 Abraxas1 Ulk2 Top1 Snd1 Sf3b1 Mlh1 Lyrm2 Lsamp Klf6 Ints11 Ier2 Gtf2a1 Fbxl5 Epm2aip1 Dync1h1 Dennd4c Ctsl
Cptp B3galt1 Ube3b Ube2a Rfxap Rbm39 Pepd Lig3 Kctd10 Pabir1 Cotl1 Asph Ankrd13c Ythdc1 Wdr5 Tnfrsf21 Stim2 Sphk2 Rpl18 Ppm1l Plekha1 Plcb1 Nprl3 Galnt2 Egfr
Dock10 Ca2 Calu Akirin1 Actn4 Srp9 Specc1 Rpl7l1 Psmd7 Polg Plekhf2 Pard3 Ncald Mindy2 Mapk14 Hspa5 Ddit3 Cblb B230219D22Rik Atrnl1 Ywhaz Myo1b Eed Ddhd2 Atmin
Abcb1b Ttc3 Rpl14 Psmd11 Pigp Mtch2 Cul1 Coa8 Cat Bag5 Abcd3 Zfp706 Zfp217 Ywhag Wdr3 Usp24 Tspan3 Tsnax Rpl37 Rpl36al Rpl22 Rnd3 Rab33b Ppp2r1b Nr4a2
Mgat2 Ints13 Hmgcs1 Fgfr1op2 Etfrf1 Epc1 Dnai7 Asnsd1 Asdurf Apba2 Vopp1 Upf1 Tmem9b Sgf29 Scn8a Ptpn11 Plaa Pitrm1 Pih1d1 Nudc Nt5dc2 Mtmr10 Mapk6 Fzd9 Fzd1
Elmo1 Colgalt1 Ccdc88a Aldh16a1 Usp36 Tmem123 Tarbp1 Snx9 Rpl26 Rpl13a Rhbdd2 Psmd5 Otud4 Mrfap1 Manbal Lyplal1 Lypla1 Ippk Chic2 Cdr2l Cd47 Azin1 Atf3 Abi1 Zcchc9
Zc3hav1l Tdp2 Spats2l Rpl23a Mier1 Lgals1 Kctd18 Kctd12 Ints10 Ilkap Fndc3b Fmn2 Flvcr1 Exo1 Eef1ece2 Eef1akmt4 Dcakd Commd3 Cep85l Cdk12 Bicd1 Alg3 Aggf1 Acot13 9430015G10Rik
Tmem94 Tgfb2 Tafa5 Spg7 Slc20a1 Rps14 Rpl17 Rhot1 Plekhh2 Med10 Lin9 Ipmk Grsf1 Gadd45gip1 Fam171b Zdhhc20 Ror2 Rnf149 Rbl1 Plxna2 Pcdh9 Nptn N4bp1 Map3k3 Kansl3
Gclc Ets2 Efnb2 Cyth2 Cnot11 Bsg Usp6nl Tmem64 Spata17 Smc4 Rhoj Mrpl52 Micu1 Lipt2 Ift80 Gpatch2 Gab1 Fkbp4 Fan1 Cop1 Ccnt1 Zmiz1 Ubl3 Ube4b Rsrc2
Phtf1 Pdlim7 Osbpl6 Mrps30 Lrrc7 Kntc1 Galnt10 Cutc Cox15 Zfp654 Zcchc10 Tex261 Spcs1 Sod1 Rpl37a Nsf Mcc Qtman Glt8d1 Eif4a1 Dnajb1 D3Ertd751e Csf1 Clk1 Cggbp1
Atp5f1b Usp34 Taok1 Senp2 Pou3f1 Plpp3 Lgr4 H4c17 H2bc24 H2bc23 H2ac24 H2ac23 Fnbp1l Caprin1 Boc Bicd2 Adamts5 Uhrf2 Tollip Tmem132a Serpinh1 Rpl9 Ptpn12 Pip5k1c Mex3b
Map3k7 Lrig1 Lias Gemin6 Fip1l1 Dnajc25 Ddx50 Cited2 Zkscan8 Rtn3 Rcn1 Ptpdc1 Mrpl17 Limch1 Junb Itm2b Gm27021 Gemin5 Fut9 Focad Emc8 Ddost Dact1 Cox4i1 Arf1
